Organism: Homo sapiens
Source: UniBind robust binding sites (part 1 of 2)
Method: ChIP-seq peaks with a well-placed motif match, within 1000 bases of a transcription start site; from most of the collection's experiments

Genes with a site, most supported first (5427):
LINC01409, ENSG00000291215, AL645608.4, ISG15, AL645608.1, TAS1R3, CCNL2, MRPL20-AS1, ANKRD65, NADK, WRAP73, KCNAB2, ACOT7, AL031848.2, PLEKHG5, NOL9, TAS1R1, KLHL21, ENSG00000237728, VAMP3, ERRFI1, ENSG00000238290, RERE, MIR6728, TMEM201,
PIK3CD-AS2, KIF1B, TARDBP, ENSG00000253086, MAD2L2, DRAXIN, NPPB, PLOD1, MIIP, PRDM2, KAZN, EFHD2, LOC124903852, DNAJC16, SLC25A34, ENSG00000237938, FBLIM1, HSPB7, ENSG00000227959, FBXO42, CROCC, PINK1-AS, LINC00339, LINC01635, ENSG00000289694,
C1QA, ID3, MDS2, LYPLA2, PNRC2, CLIC4, AUNIP, AL033528.2, EXTL1, SH3BGRL3, DHDDS, ARID1A, ENSG00000290006, GPN2, SLC9A1, WASF2, LOC105376892, FAM76A, AL020997.5, STX12, AL020997.2, PPP1R8, ENSG00000286433, PHACTR4, SNHG12,
SNORA16A, TAF12, ENSG00000229388, AL360012.1, RNU11, MECR, AL137857.1, LINC01778, SERINC2, AL354919.2, SPOCD1, TMEM39B, AL445248.1, IQCC, ENSG00000224066, AL109945.1, BSDC1, SYNC, S100PBP, YARS1, TRIM62, A3GALT2, MIR3605, GPR199P, ZMYM6,
ZMYM1, ENSG00000271741, ZMYM4, NCDN, KIAA0319L, CLSPN, AGO1, AGO3, AL139286.2, ADPRS, TRAPPC3, MAP7D1, STK40, LSM10, AIRIM, MTF1, ENSG00000230955, UTP11, PABPC4, LINC02811, MYCL-AS1, MFSD2A, RLF, EXO5, ENSG00000238287,
SLFNL1, ENSG00000213987, HIVEP3, FOXJ3, ZMYND12, PPCS, CCDC30, PPIH, YBX1, ENSG00000285728, ENSG00000288955, EBNA1BP2, CFAP57, MIR6733, MIR6734, MED8, SZT2, KDM4A, ENSG00000284989, IPO13, ENSG00000288573, B4GALT2, DMAP1, ERI3, RPS15AP11,
PLK3, UROD, HECTD3, LINC01144, MMACHC, CCDC163, AKR1A1, MAST2, PIK3R3, NSUN4, MKNK1, SPATA6, CDKN2C, FAF1, KTI12, AL445685.1, ENSG00000285839, ORC1, PRPF38A, CZIB, CZIB-DT, GLIS1, TCEANC2, TMEM59, MIR4781,
ACOT11, PLPP3, LINC02777, MIR4711, NFIA, USP1, ITGB3BP, EFCAB7, ENSG00000234784, DNAI4, MIER1, ENSG00000289394, LRRC7, ANKRD13C, ANKRD13C-DT, LRRIQ3, FPGT, FPGT-TNNI3K, RABGGTB, SNORD45C, MSH4, NEXN, DNAJB4, AC103591.3, TTLL7,
RPF1, SYDE2, C1orf52, SH3GLB1, CLCA4-AS1, HS2ST1, SELENOF, GTF2B, ZNF326, ENSG00000228175, EVI5, DIPK1A, ENSG00000289544, DR1, ENSG00000223745, ABCD3, AC118469.2, ALG14, DPYD, PALMD, AGL, DPH5, DPH5-DT, PRMT6, PRPF38B,
ENSG00000290126, STXBP3, TAF13, SARS1, SORT1, ATXN7L2, CYB561D1, STRIP1, LOC105378895, SLC6A17-AS1, RBM15, RBM15-AS1, LRIF1, AL360270.3, INKA2, LINC02884, ST7L, CAPZA1, LRIG2, LRIG2-DT, HIPK1, HIPK1-AS1, ENSG00000270780, NRAS, WDR3,
GDAP2, WARS2, WARS2-AS1, PHGDH, ZNF697, SEC22B, RNVU1-14, AC245014.3, NUDT17, ENSG00000244619, PEX11B, GNRHR2, LIX1L-AS1, RBM8A, ENSG00000280778, ENSG00000289565, POLR3GL, ANKRD34A, LOC124904613, RNVU1-22, SF3B4, OTUD7B, TARS2, RN7SL473P, MCL1,
LOC107985203, ENSG00000259357, ANXA9, C1orf56, CDC42SE1, MLLT11, PSMD4, RFX5, RFX5-AS1, SELENBP1, TDRKH, TDRKH-AS1, ENSG00000238279, S100A6, S100A4, S100A2, S100A16, S100A1, S100A13, INTS3, GATAD2B, LOC101928059, SLC39A1, CREB3L4, AL358472.3,
TPM3, ATP8B2, IL6R-AS1, ADAR, KCNN3, PBXIP1, PYGO2, ENSG00000271380, LENEP, EFNA4, EFNA4-EFNA3, SLC50A1, MUC1, THBS3, MTX1, MTX1LP, GBA1, ASH1L, MSTO1, LMNA, PMF1, PMF1-BGLAP, BGLAP, TMEM79, SMG5,
ENSG00000288835, AL590666.3, TAGLN2, PEA15-AS1, DCAF8, DCAF8-DT, TSTD1, ENSG00000270149, USF1, ENSG00000289121, PFDN2, NIT1, PPOX, ENSG00000290115, B4GALT3, FCER1G, ENSG00000289141, FCRLA, DUSP12, UHMK1, DDR2, RXRG, ALDH9A1, ENSG00000215838, UCK2,
ENSG00000234142, STYXL2, MPC2, DCAF6, TIPRL, BLZF1, NME7, PRRX1, ENSG00000231424, DNM3, C1orf105, TNFSF4, RABGAP1L, ENSG00000227141, ENSG00000229407, TOR1AIP1, AL353708.3, CEP350, AL353708.1, KIAA1614, STX6, GLUL, RGS16, LINC01686, RGS8,
NPL, ENSG00000226570, TSEN15, TPR, ODR4, RGS2, RO60, UCHL5, CDC73, B3GALT2, ZBTB41, ENSG00000290127, CACNA1S, TMEM9, TNNT2, PHLDA3, CSRP1, NAV1, MIR5191, ENSG00000235121, ARL8A, PPP1R12B, RABIF, ADIPOR1, PPFIA4,
ADORA1, ENSG00000234775, LINC01353, ENSG00000288925, BTG2, BTG2-DT, ATP2B4, ZC3H11A, ZBED6, AL592146.1, ENSG00000236779, LEMD1, ELK4, RAB29, RAB7B, EIF2D, ENSG00000271680, FCAMR, CD55, CD34, AL590138.1, PLXNA2, AL606753.2, C1orf74, UTP25,
AL034351.3, HHAT, SLC30A1, DTL, INTS7, AL606468.1, AC092803.1, AC092803.4, FLVCR1, FLVCR1-DT, VASH2, PROX1, PROX1-AS1, CENPF, GPATCH2, SPATA17, AL355526.1, RRP15, LYPLAL1, LYPLAL1-DT, MTARC2, AL513314.1, MIA3, LOC105372984, SUSD4,
CAPN2, SEPTIN7P13, ENSG00000291068, FBXO28, DEGS1, LOC101927143, NVL, WDR26, LOC102723834, SRP9, LEFTY1, PYCR2, ENSG00000255835, H3-3A, ENSG00000272562, ACBD3, MIXL1, LIN9, PARP1, ENSG00000287627, CDC42BPA, RPS18P3, ENSG00000278180, LOC105373289, MIR5008,
C1orf35, RN7SKP276, ACTA1, URB2, TAF5L, ENSG00000213028, SPRTN, EXOC8, SIPA1L2, PCNX2, ENSG00000251508, IRF2BP2, ENSG00000282097, ENSG00000289377, LNCATV, TBCE, LOC124904559, EDARADD, AL359921.2, AL359764.2, EXO1, ENSG00000288723, MAP1LC3C, CEP170, SDCCAG8,
LINC02774, ZBTB18, ENSG00000289055, RN7SL148P, ENSG00000225401, DESI2, DRC8, ENSG00000272195, ENSG00000227953, ZNF670-ZNF695, ZNF670, FGFR3P6, Y_RNA, OR14K1, OR2AJ1, OR2T10, ZNF672, ZNF692, ZNF692-DT, ZMYND11, ENSG00000289882, AL357833.1, LOC105376381, ENSG00000232807, PFKFB3,
PFKFB3-AS1, ENSG00000289934, ENSG00000280086, PROSER2-AS1, CDC123, NUDT5, PHYH, SEPHS1, ENSG00000289585, BEND7, PRPF18, AL157392.4, ENSG00000235410, AL139405.1, CDNF, HSPA14, MSANTD7, ENSG00000234961, NSUN6, ARL5B, DNAJC1, COMMD3, COMMD3-BMI1, AL158211.3, AL513128.3,
RNA5SP304, KIAA1217, ARHGAP21, PDSS1, SELENOOLP, ENSG00000279212, ACBD5, AL160291.1, RAB18, ODAD2, MPP7, SVIL-AS1, LOC105376473, SVIL, ENSG00000289386, ZNF438, LOC124906892, ENSG00000286694, ENSG00000289412, ARHGAP12, ENSG00000234811, EPC1, EPC1-AS1, ENSG00000233825, CCDC7,
ENSG00000286409, ENSG00000226386, HSD17B7P2, ENSG00000290535, SEPTIN7P9, BMS1, ZNF487, ZNF32, ENSG00000226808, CXCL12, ZNF22-AS1, ZNF22, WASHC2C, ENSG00000290460, BMS1P1, ENSG00000254929, ARHGAP22, C10orf71, ENSG00000236208, ASAH2B, AL589794.2, PRKG1, ZWINT, LOC124902546, BICC1,
ARID5B, ADO, EGR2, JMJD1C, REEP3, AC022387.2, HERC4, MYPN, HNRNPH3, PBLD, DNA2, DDX50, SUPV3L1, EIF4EBP2, ADAMTS14, SGPL1, ENSG00000289738, VSIR, CHST3, SPOCK2, DNAJB12, P4HA1, ECD, FAM149B1, DNAJC9,
DNAJC9-AS1, CFAP70, ANXA7, MSS51, PPP3CB, PPP3CB-AS1, BMS1P4-AGAP5, GLUD1P3, BMS1P4, ENSG00000290737, ENSG00000270808, SEC24C, LOC124902453, POFUT4, ENSG00000279689, CHCHD1, ENSG00000288823, ZSWIM8, NDST2, ENSG00000272916, ADK, AP3M1, KAT6B, ZNF503, ZNF503-AS2,
AC010997.3, ENSG00000279814, ENSG00000225652, KCNMA1, POLR3A, LINC00856, AC010163.1, ZCCHC24, NUTM2B-AS1, NUTM2E, LOC642361, AL512662.2, TMEM254, ENSG00000230091, PRXL2A, TSPAN14, GHITM, AL603756.1, RGR, WAPL, WAPL-DT, LDB3, BMPR1A, FAM25A, PTEN,
KLLN, MLDHR, STAMBPL1, ACTA2, CH25H, LIPA, IFIT2, LOC124902477, IFIT1, IFIT5, KIF20B, AL157400.3, RPP30, ANKRD1, PPP1R3C, FGFBP3, FGFBP3-AS1, KIF11, CEP55, FRA10AC1, SLC35G1, HELLS, ENSG00000234026, ENTPD1-AS1, ZNF518A,
AC021037.1, TLL2, LCOR, RRP12, PGAM1, HIF1AN, SLF2, AL138762.1, MRPL43, TWNK, LZTS2, KAZALD1, KAZALD1-DT, POLL, DPCD, NPM3, ARMH3, GBF1, SLC68A1, ENSG00000166272, BORCS7, ENSG00000270316, AL358790.1, CNNM2, LOC107984265,
STN1, SLK, ENSG00000289744, LOC102724351, ITPRIP, DUSP5, GPAM, PLEKHS1, CCDC186, MIR2110, ABLIM1, TRUB1, GFRA1, LOC107984273, SHTN1, AC023283.1, FAM204A, LINC00867, EIF3A, ENSG00000289126, PRDX3, GRK5-AS1, TIAL1, MCMBP, WDR11,
WDR11-DT, NSMCE4A, TACC2, PSTK, IKZF5, ACADSB, OAT, EDRF1, EDRF1-DT, AL158835.2, BCCIP, UROS, AL589787.2, C10orf90, AL158166.1, ENSG00000232259, GLRX3, JAKMIP3, MTG1, ENSG00000289568, IFITM2, ENSG00000288681, IFITM1, AC136475.2, RN7SL838P,
DRD4, CEND1, SLC25A22, RPLP2, CRACR2B, CD151, KRTAP5-2, KRTAP5-3, KRTAP5-4, KRTAP5-5, CTSD, AC068580.1, ENSG00000250644, IGF2, AC132217.2, AC124057.1, KCNQ1, SLC67A1, NAP1L4, STIM1, STIM1-AS1, AC090587.2, MIR4687, TRIM68, OR52U1P,
TRIM3, ARFIP2, TIMM10B, ENSG00000283977, MRPL17, EIF3F, TMEM41B, WEE1, ENSG00000289518, LINC02709, SBF2, ADM, AMPD3, RNF141, IRAG1-AS1, EIF4G2, LOC101928053, COPB1, C11orf58, PIK3C2A, AC124301.1, LDHA, SPTY2D1, SVIP, AC006299.1,
CCDC34, LIN7C, BDNF-AS, DNAJC24, DCDC1, ELP4, IMMP1L, LOC124902847, RCN1, EIF3M, QSER1, CSTF3, CSTF3-DT, CAPRIN1, LOC101929918, ABTB2, PDHX, APIP, CD44, PAMR1, AC090692.3, LDLRAD3, ENSG00000280321, RAG1, TRAF6,
ENSG00000280331, API5, ALKBH3-AS1, AC087521.3, CD82, CRY2, FREY1, PHF21A, MDK, AMBRA1, CKAP5, LRP4-AS1, AC090589.2, NR1H3, ACP2, RAPSN, CELF1, MIR130A, YPEL4, MED19, TMX2, TMX2-CTNND1, LPXN, ZFP91, ENSG00000255073,
FAM111B, ENSG00000289635, MRPL16, TMEM109, TMEM109-DT, ENSG00000256196, TMEM138, CYB561A3, CPSF7, SDHAF2, ENSG00000256591, LOC105369329, FADS2, LBHD1, UQCC3, LRRN4CL, BSCL2, TTC9C, HNRNPUL2, HNRNPUL2-BSCL2, TMEM179B, AP001160.3, TMEM223, MIR6514, STX5,
STX5-DT, TEX54, SLC3A2, ATL3, COX8A, ENSG00000256100, OTUB1, MACROD1, STIP1, ENSG00000288852, ENSG00000289486, FERMT3, TRPT1, NUDT22, VEGFB, AP001453.1, PPP1R14B, PPP1R14B-AS1, BAD, GPR137, PRDX5, TRMT112, CCDC88B, LINC02723, NRXN2,
VPS51, MRPL49, FAU, SYVN1, POLA2, ENSG00000285816, AP000944.6, CDC42EP2, TIGD3, ENSG00000289231, ENSG00000290061, ENSG00000279093, EHBP1L1, ENSG00000289339, ENSG00000290026, SIPA1, KAT5, RNASEH2C, CFL1, SF3B2, RAB1B, ENSG00000254762, YIF1A, BRMS1, MRPL11,
ENSG00000256349, BBS1, RCE1, LRFN4, PC, KDM2A, ANKRD13D, POLD4, AP003419.2, RAD9A, CORO1B, ENSG00000254610, ENSG00000290995, ALDH3B1, NDUFS8, GLTC1, AP002807.1, KMT5B, C11orf24, LOC105369363, PPP6R3, IGHMBP2, MRPL21, MRGPRF, AP003071.1,
LOC338694, LTO1, ENSG00000279459, NADSYN1, KRTAP5-7, KRTAP5-8, KRTAP5-9, KRTAP5-10, AP000867.5, ENSG00000248903, KRTAP5-14P, KRTAP5-11, RNF121, XNDC1N, XNDC1N-ZNF705EP-ALG1L9P, CLPB, ARAP1, STARD10, ATG16L2, FAM168A, RAB6A, AP002770.1, LIPT2, LIPT2-AS1, SPCS2,
XRRA1, ENSG00000279117, ENSG00000255326, UVRAG, ENSG00000255507, LRRC32, TSKU, TSKU-AS1, MYO7A, NARS2, TENM4-AS1, RAB30, RAB30-DT, DLG2, TMEM126B, CCDC89, SYTL2, PICALM, PRSS23, CEP295, MTMR2, YAP1, YAP1-DT, MSANTD4, AASDHPPT,
KBTBD3, NPAT, ATM, C11orf65, ENSG00000287245, ZC3H12C, LOC100132078, ALG9, CRYAB, HSPB2, HSPB2-C11orf52, C11orf52, AP003100.2, TTC12, TTC12-DT, ZW10, NNMT, BUD13, BUD13-DT, ZPR1, TAGLN, FXYD2, FXYD6-AS1, FXYD6, FXYD6-FXYD2,
ARCN1, PHLDB1, CENATAC, ENSG00000255121, H2AX, MCAM, C1QTNF5, USP2-AS1, ENSG00000263873, AP001360.3, LOC101929227, ENSG00000289391, MIR125B1, MIR100HG, HSPA8, AP000926.2, CLMP, ZNF202, ENSG00000290080, VWA5A, ESAM-AS1, ROBO3, TMEM218, ENSG00000289631, PKNOX2,
PKNOX2-DT, CHEK1, ENSG00000288907, DDX25, PUS3, AP000842.1, FOXRED1, SRPRA, LOC101929538, KCNJ5-AS1, APLP2, LINC02873, SNX19, LINC02743, VPS26B, NCAPD3, AP004550.1, KDM5A, CCDC77, WNK1, FBXL14, WNT5B, FOXM1, RHNO1, LOC124902860,
TULP3, TSPAN9-IT1, AC005865.2, ENSG00000291189, AKAP3, NDUFA9, ENSG00000255639, KCNA6-AS1, NTF3, AC005845.1, CD9, TAPBPL, CD27-AS1, VAMP1, NCAPD2, MRPL51, ZNF384, ENSG00000289303, COPS7A, AC125494.3, ENSG00000288814, GPR162, GNB3, CDCA3, USP5,
LRRC23, MIR141, U47924.1, PEX5, AC018653.1, LOC100419928, SLC2A3, LINC02449, ENSG00000256552, AICDA, SMIM10L1, AC134349.1, LRP6, CREBL2, GPRC5A, GSG1, EMP1, ATF7IP, PLBD1, PLBD1-AS1, STRAP, EPS8, DERA, AEBP2, PDE3A,
PYROXD1, LDHB, ENSG00000285854, ENSG00000255968, INTS13, FGFR1OP2, MED21, PPFIBP1, LINC02386, IPO8, AC012673.1, CAPRIN2, LINC00941, AC010198.1, SINHCAF, DENND5B, DENND5B-AS1, DNM1L, PRICKLE1, TWF1, PLEKHA8P1, ANO6, ENSG00000273015, SLC38A4-AS1, STBD1P1,
HDAC7, VDR, SENP1, PFKM, ASB8, CCDC184, ENSG00000291295, MCRS1, BCDIN3D, RACGAP1, CERS5, LIMA1, ATF1, LETMD1, DAZAP2, TAMALIN, NR4A1AS, ATG101, KRT80, KRT7-AS, ENSG00000257830, KRT75, ENSG00000257389, TNS2, SPRYD3,
RARG, PFDN5, ENSG00000288663, MYG1, MYG1-AS1, SP1, PCBP2, TARBP2, AC023509.3, NPFF, ATF7, ATF7-NPFF, ATP5MC2, CBX5, COPZ1, ENSG00000289854, BLOC1S1, ENSG00000258311, RDH5, CD63, CD63-AS1, MMP19, RAB5B, SUOX, ERBB3,
MYL6B, ANKRD52, COQ10A, IL23A, ATP5F1B, SNORD59A, ENSG00000273536, COXFA4L2, STAC3, INHBE, DCTN2, PIP4K2C, OS9, ENSG00000257953, ENSG00000279411, LRIG3, LRIG3-DT, LOC100996696, TAFA2, MIRLET7I, LINC01465, MIRLET7IHG, AC048341.2, AC020611.2, LEMD3,
LOC124902953, LINC02454, DYRK2, AC078777.1, FRS2, CNOT2, PRANCR, TBC1D15, ATXN7L3B, AC025257.1, CAPS2, PHLDA1, NAP1L1, BBS10, E2F7, MYF6, METTL25, CCDC59, TMTC3, CEP290, DUSP6, ATP2B1, ATP2B1-AS1, BTG1, ENSG00000245904,
LINC02391, ENSG00000205056, NUDT4, PLXNC1, AC073655.3, CEP83, CEP83-DT, METAP2, LTA4H, RN7SKP11, NEDD1, RNU4-41P, TMPO, TMPO-AS1, ENSG00000225185, SLC25A3, SLC17A8, GAS2L3, ARL1, TTC41P, TDG, UQCC6, ENSG00000288744, AC011595.2, POLR3B,
TMEM263, TMEM263-DT, AC007649.1, PRDM4, FICD, LINC01498, ISCU, LOC124900333, ENSG00000280110, SVOP, ENSG00000279630, USP30, KCTD10, UBE3B, MVK, MMAB, FAM222A, AC084876.1, ENSG00000280426, GPN3, FAM216A, PPP1CC, ERP29, TMEM116, DDX54,
RITA1, SDSL, AC009731.1, RBM19, AC125603.3, PEBP1, TAOK3, HSPB8, CIT, RAB35, RAB35-AS1, SIRT4, COX6A1, ENSG00000111780, TRIAP1, GATC, DYNLL1, NRAV, UNC119B, ACADS, SPPL3, ENSG00000286493, C12orf43, RNF34, TMEM120B,
AC084018.2, PSMD9, ENSG00000256950, AC069503.4, LINC02985, CLIP1, ENSG00000289831, ARL6IP4, PITPNM2, MPHOSPH9, MTRFR, CDK2AP1, SNRNP35, DDX55, ENSG00000178882, LOC105370047, ENSG00000279527, ENSG00000278866, ENSG00000279171, ADGRD1, ENSG00000256209, AC117500.3, AC137590.2, EP400P1, ENSG00000280311,
MPHOSPH8, ENSG00000279951, IFT88, LOC105370103, EEF1AKMT1, CNOT4P1, LATS2, MICU2, FGF9, ENSG00000289860, SACS, LINC00327, LOC124903135, TNFRSF19, MTMR6, SHISA2, USP12, ENSG00000230641, UBL3, HMGB1, AL353648.1, USPL1, ENSG00000237879, HSPH1, FRY,
BRCA2, ZAR1L, N4BP2L1, PDS5B, ENSG00000234535, RFC3, ENSG00000280431, LINC02343, CCDC169, CCDC169-SOHLH2, SPART-AS1, SPART, TRPC4, ENSG00000287477, UFM1, LINC00571, COG6, ENSG00000215483, SUGT1P3, ENSG00000229473, KBTBD6, KBTBD6-DT, AKAP11, ENSG00000226519, TSC22D1,
ENSG00000225727, TSC22D1-AS1, NUFIP1, GPALPP1, GTF2F2, COG3, SUCLA2, SUCLA2-AS1, NUDT15, FNDC3A, AL161421.1, CDADC1, ENSG00000288743, CAB39L, SETDB2, DLEU2, AL137060.3, AL158195.1, INTS6-AS1, INTS6, RPS4XP16, DHRS12, ENSG00000231856, THSD1, CKAP2,
CKAP2-DT, ENSG00000237092, DIAPH3, SSR1P2, LMO7, LMO7-AS1, POU4F1, NDFIP2, NDFIP2-AS1, SPRY2, GPR180, DNAJC3, DNAJC3-DT, UGGT2, MBNL2, RN7SKP8, DOCK9, TM9SF2, ENSG00000203441, CLYBL, ASNSP3, ITGBL1, ARGLU1, ENSG00000272274, LIG4,
TNFSF13B, AL161431.1, NAXD, NAXD-AS1, ANKRD10, ENSG00000233644, MCF2L, PCID2, CUL4A, ADPRHL1, ENSG00000260910, OSGEP, APEX1, PNP, METTL17, HNRNPC, METTL3, SALL2, TRAC, OXA1L, OXA1L-DT, SLC7A7, REM2, RBM23, ENSG00000237054,
AJUBA, ENSG00000258457, ENSG00000259132, ENSG00000280129, CDH24, LOC105370705, SLC7A8, RNU6-1138P, BCL2L2, PPP1R3E, SLC22A17, MYH7, NGDN, AP1G2, JPH4, FITM1, DHRS1, NOP9, LTB4R, SDR39U1, ENSG00000258744, STXBP6, SCFD1, HEATR5A, HEATR5A-DT,
DTD2, ENSG00000203546, NUBPL, ENSG00000257155, AL136298.1, SNX6, BAZ1A, PPP2R3C, PRORP, ENSG00000258790, AL133163.2, NFKBIA, BRMS1L, AL162311.3, AL133304.2, SFTA3, PNN, PNN-AS1, KLHL28, TOGARAM1, PRPF39, PRPF39-DT, FKBP3, FANCM, LRR1,
RPS29, DNAAF2, KLHDC2, ENSG00000214900, ENSG00000289531, CDKL1, AL359397.1, ATL1, ENSG00000258537, FRMD6, GNG2, STYX, FERMT2, AL352979.4, ENSG00000258503, DDHD1, DDHD1-DT, AL365295.1, AL163953.1, CNIH1, SOCS4, WDHD1, MAPK1IP1L, LOC124903324, NAA30,
ARID4A, PSMA3-AS1, DAAM1, PCNX4, PCNX4-DT, PPM1A, AL049874.3, RNU6-398P, PPP2R5E, ENSG00000261242, SGPP1, ESR2, MTHFD1, ENSG00000234911, PLEKHG3, SPTB, FUT8, ENSG00000276116, RDH11, ZFYVE26, ENSG00000287385, LOC107984709, ACTN1, DCAF5, AL391262.1,
EXD2, SLC39A9, ERH, PLEKHD1, AL157996.2, LOC646548, TTC9, TTC9-DT, ENSG00000259115, AC004817.5, PSEN1, RIOX1, ACOT2, DNAL1, ZNF410, ABCD4, AC005479.1, ENSG00000258425, AC013451.2, YLPM1, PGF, ACYP1, AF111167.1, ENSG00000289340, TTLL5,
ERG28, GPATCH2L, AC016526.4, VASH1, ENSG00000258569, ANGEL1, AC007686.4, IRF2BPL, AC007686.3, LINC02288, SPTLC2, GTF2A1, GTF2A1-AS1, STON2, ENSG00000258675, SEL1L, FLRT2-AS1, GALC, PTPN21, TTC8, ENSG00000258752, TDP1, PSMC1, CALM1, DGLUCY,
TRIP11, ATXN3, CPSF2, NDUFB1, UBR7, GON7, ASB2, DDX24, IFI27L1, AL356017.1, ENSG00000287111, SYNE3-AS1, BDKRB1, LINC01550, AL162151.1, BCL11B, EML1, EVL, MIR151B, ENSG00000258666, WARS1, WDR25, AL132711.1, ENSG00000259023, DYNC1H1,
ZNF839, CINP, TECPR2, LINC02323, ENSG00000288610, MARK3, AL049840.5, AL132712.1, ATP5MJ, KIF26A, LINC02691, AL512357.2, MIR4710, ADSS1, AKT1, MTA1, MTA1-DT, IGHVII-30-1, IGHV3-30-2, IGHV4-30-2, IGHV3-72, MAGEL2, SNRPN, ENSG00000214265, SNURF,
OCA2, NSMCE3, TJP1, AC022613.2, KLF13, OTUD7A, FMN1, EMC7, PGBD4, KATNBL1, EMC4, SLC12A6, LPCAT4, ENSG00000261559, GOLGA8B, GJD2, GJD2-DT, ACTC1, TSLIG3B, LOC105370777, ENSG00000259269, THBS1, FSIP1, LOC105370941, BMF,
CCDC9B, KNSTRN, RAD51, RAD51-AS1, RMDN3, C15orf62, ENSG00000251161, INO80, OIP5, NUSAP1, LTK, RNA5SP393, EHD4-AS1, TMEM87A, GANC, ZNF106, HAUS2, LRRC57, ENSG00000285942, CDAN1, TTBK2, UBR1, CCNDBP1, AC068724.1, LOC124903478,
MAP1A, PDIA3, CATSPER2P1, SERF2, HYPK, MFAP1, CTDSPL2, ENSG00000259595, SPG11, SLC28A2-AS1, AC051619.11, ENSG00000259433, GATM, BLOC1S6, ENSG00000260170, DUT, DUT-AS1, FBN1, FBN1-DT, SHC4, EID1, GALK2, COPS2, ENSG00000259467, DTWD1,
FAM227B, USP8, SPPL2A, TMOD3, RPS13P8, BCL2L10, ATOSA, PIGB, PIGBOS1, PYGO1, ENSG00000285805, NEDD4, ENSG00000260870, AC025271.4, AC084781.1, MINDY2, MINDY2-DT, BNIP2, ENSG00000259238, TLN2-AS2, TPM1, ENSG00000259498, APH1B, PPIB, OAZ2,
SLC51B, PDCD7, PARP16, SNORA24B, RNU5B-1, DPP8, DENND4A, SNAPC5, MIR4512, SMAD3-AS1, AAGAB, IQCH, C15orf61, IQCH-AS1, MAP2K5, MAP2K5-DT, CLN6, ENSG00000260007, KIF23, KIF23-AS1, RPLP1, ENSG00000245750, UACA, PKM, HEXA,
HEXA-AS1, ENSG00000260729, ADPGK, NPTN-IT1, CD276, STOML1, PML, ENSG00000277718, CLK3, AC100835.1, EDC3, PPCDC, MAN2C1, ENSG00000260274, SNUPN, IMP3, AC105020.6, SNX33, SH2D7, WHAMM, BTBD1, MIR4515, HDGFL3, ZSCAN2, ZNF592,
PDE8A, ENSG00000291212, AKAP13, MIR7706, MRPS11, MRPL46, DET1, ENSG00000173867, ISG20, ABHD2, AC013565.3, ZNF710-AS1, U7, GABARAPL3, BLM, CRTC3-AS1, MAN2A2, HDDC3, RCCD1, ENSG00000258384, FAM174B, CHD2, MIR3175, ENSG00000258754, NR2F2,
MIR1469, ENSG00000259320, PGPEP1L, TTC23, LRRC28, MEF2A, LYSMD4, LOC105371022, AC019254.2, LOC124903567, LINC02348, POLR3K, SNRNP25, MPG, MRPL28, WFIKKN1, METTL26, STUB1, STUB1-DT, ENSG00000279441, WDR24, Z92544.2, CIAO3, MSLNL, GNG13,
LMF1-AS1, SSTR5, SSTR5-AS1, BAIAP3, RPS2, ENSG00000255198, ENSG00000255513, SNORA78, TBL3, ENSG00000277602, RAB26, MLST8, AC106820.3, TEDC2, ENSG00000260874, TBC1D24, ENSG00000215154, LOC652276, SRRM2, SRRM2-AS1, ELOB, AC092117.1, KREMEN2, HCFC1R1, THOC6,
MMP25, IL32, LINC00921, ENSG00000290183, TIGD7, ZNF75A, NAA60, ENSG00000263212, AC006111.2, TRIDDENT, GLIS2, PAM16, CDIP1, MGRN1, NUDT16L1, ALG1, ENPP7P14, VPS51P1, RBFOX1, CARHSP1, CARHSP1-DT, USP7-AS1, HAPSTR1, AC027277.2, AC007014.2,
LITAF, ZC3H7A, RSL1D1, ENSG00000263307, ERCC4, MIR365A, PARN, BFAR, AC136443.3, MIR3179-1, NTAN1, BMERB1, NDE1, CEP20, COQ7, COQ7-DT, REXO5, ERI2, AC005632.6, ENSG00000258186, ENSG00000291073, POLR3E, CDR2, CDR2-DT, SMG1P1,
RRN3P3, ENSG00000291060, PALB2, DCTN5, PLK1, RBBP6, LINC01567, LINC02175, AC133552.5, ZKSCAN2, ZKSCAN2-DT, IL21R, ATP2A1, ATP2A1-AS1, SPNS1, ENSG00000261067, ENSG00000198106, ENSG00000289029, QPRT, MAZ, AC009133.2, ENSG00000280607, PRRT2, ENSG00000238045, ENSG00000280893,
HIRIP3, INO80E, MYL11, ZNF48, SEPHS2, ZNF747, ZNF747-DT, ENSG00000261459, ZNF764, ZNF688, AC002310.2, ZNF689, ENSG00000289491, FBRS, SRCAP, SRCAP-AS1, RNF40, CFAP119, MIR762HG, MIR4519, HSD3B7, ZNF668, AC135050.4, ZNF646, ZNF843,
RUSF1, RUSF1-DT, SHCBP1, ORC6, MYLK3, ZNF423, ENSG00000205414, AC007907.1, LINC02140, LOC105371272, MMP2, NUP93, NUP93-DT, CIAPIN1, COQ9, KATNB1, NDRG4, LINC02126, AC012325.1, BEAN1-AS1, TK2, AC010542.4, CMTM3, DYNC1LI2, DYNC1LI2-DT,
CBFB, PHAF1, B3GNT9, NOL3, ELMO3, TPPP3, AC027682.2, AC027682.3, AC027682.4, CTCF, LOC100505942, ACD, PARD6A, THAP11, NUTF2, DUS2, DDX28, NFATC3, ZFP90, AC099314.1, TANGO6, SNTB2, VPS4A, NIP7, COG8,
EXOSC6, DDX19A, DDX19A-DT, ST3GAL2, FCSK, COG4, SF3B3, IL34, VAC14, ENSG00000279123, ZNF23, ENSG00000247324, ZNF19, AP1G1, ATXN1L, IST1, DHODH, ENSG00000261227, GLG1, AC099508.1, BCAR1, CFDP1, AC009163.7, TMEM170A, ENSG00000261717,
ADAT1, MON1B, NUDT7, ENSG00000279378, DYNLRB2, ENSG00000259867, C16orf46, ENSG00000245059, GAN, ENSG00000289067, CMIP, CDH13, RN7SL134P, RNA5SP432, AC040169.4, KCNG4, WFDC1, CRISPLD2, ZDHHC7, AC092275.1, AC092377.1, KLHDC4, AC126696.1, ENSG00000260420, MVD,
SNAI3-AS1, ENSG00000224888, CBFA2T3, ENSG00000197912, MC1R, CENPBD1P, AFG3L1P, RPH3AL-AS1, MYO1C, AC090617.1, SMG6, SRR, TRPV3, TRPV1, CTNS, SHPK, ENSG00000262304, ITGAE, AC087292.1, MYBBP1A, PSMB6, ENO3, ZFP3, ZFP3-DT, RABEP1,
NUP88, RPAIN, AC004148.1, DERL2, MIS12, LOC339166, ENSG00000285471, WSCD1, PIMREG, TXNDC17, KIAA0753, LOC122526780, MED31, C17orf100, XAF1, ACADVL, DLG4, TMEM95, AC026954.3, PLSCR3, NLGN2, TMEM256, ENSG00000262481, MPDU1, MPDU1-AS1,
SOX15, NAA38, CHD3, PER1, VAMP2, TMEM107, ENSG00000266824, BORCS6, RANGRF, KRABD2, AC135178.4, CFAP52, STX8, GAS7, MYH3, MYOCD, AC005224.1, HS3ST3B1, ENSG00000230647, PMP22, LOC124903931, ENSG00000279660, ENSG00000251537, AC005324.5, CENPV,
LINC02090, AC104024.3, MED9, RASD1, SMCR5, MIR33B, ALKBH5, FLII, SMCR8, TOP3A, FOXO3B, ZNF286B, PRPSAP2, ENSG00000289213, ENSG00000262074, AC007952.4, SNORD3D, B9D1, AC124066.1, AKAP10, ENSG00000233098, CCDC144NL, USP22, LINC01563, LINC03146,
KSR1, POLDIP2, VMA12, ENSG00000258924, SEBOX, ENSG00000273171, UNC119, SUPT6H, SDF2, RPL23A, SNORD42B, AC010761.4, FAM222B, ERAL1, PHF12, MYO18A, TP53I13, ENSG00000290082, AC104564.4, NSRP1, AC104984.2, hsa-mir-423, MIR423, MIR3184, AC005562.1,
ENSG00000248121, ENSG00000290395, CRLF3, RNF135, AC138207.4, UTP6, C17orf75, PSMD11, ENSG00000280245, AC079336.4, ENSG00000279781, AC024614.2, ENSG00000263435, RFFL, AC022916.4, SLFN12, TAF15, AC015849.2, MRM1, SYNRG, AC243585.2, NPEPPSP1, ARHGAP23, LOC101929494, PIP4K2B,
RPL23, SNORA21, ENSG00000266101, RPL19, MED1, PNMT, ERBB2, ORMDL3, LRRC3C, AC090844.2, PSMD3, CSF3, ENSG00000265799, NR1D1, MSL1, CASC3, RARA, RARA-AS1, IGFBP4, CCR7, SMARCE1, AC073508.3, KRTAP1-5, KRTAP1-3, KRTAP1-1,
KRTAP2-3, KRTAP2-5P, KRTAP4-7, KRTAP4-8, KRTAP4-16, KRTAP4-9, ENSG00000248807, KRTAP16-1, KRT15, KRT42P, ENSG00000278954, KLHL11, ACLY, ODAD4, NKIRAS2, DNAJC7, STAT5A, CAVIN1, NAGLU, ENSG00000266929, HSD17B1P1, HSD17B1-AS1, TUBG1, RETREG3, TUBG2,
CNTNAP1, CCR10, ENSG00000267765, RAMP2, CNTD1, COA3, PTGES3L-AARSD1, RUNDC1, PTGES3L, NBR1, ENSG00000267002, ARL4D, ETV4, MEOX1, DUSP3, TMEM101, G6PC3, ATXN7L3, ATXN7L3-AS1, EFTUD2, DNAAF19, KIF18B, ENSG00000267334, ACBD4, HEXIM1,
AC142472.1, HEXIM2-AS2, SPATA32, ENSG00000267278, PLEKHM1, ENSG00000291175, ENSG00000261575, ENSG00000291018, GOSR2, ENSG00000261886, ENSG00000262633, ENSG00000262879, MYL4, AC068234.3, NPEPPS, KPNB1, KPNB1-DT, OSBPL7, MIR1203, ENSG00000263787, HOXB9, ENSG00000270781, SPOP, SLC35B1, AC015795.1,
FAM117A, KAT7, AC027801.3, ITGA3, SGCA, AC015909.3, XYLT2, MRPL27, EME1, EPN3, SPATA20, LUC7L3, WFIKKN2, NME1-NME2, NME1, TMEM100, PCTP, SCPEP1, RNF126P1, MSI2, LOC101927557, MRPS23, AC015813.4, AC015813.1, MKS1,
LPO, LOC105371841, SUPT4H1, MTMR4, ENSG00000289147, LOC124904154, Metazoa_SRP, MIR4729, TUBD1, RPS6KB1, HEATR6, ENSG00000267416, WFDC21P, LOC100996660, AC025048.7, USP32, APPBP2, ENSG00000259349, PPM1D, METTL2A, MRC2, LOC107985020, DCAF7, ENSG00000288894, MAP3K3,
STRADA, ERN1, ENSG00000289957, MIR5047, MIR3064, DDX5, ENSG00000265982, ENSG00000291117, CEP112, ENSG00000264630, NOL11, KPNA2, AMZ2, AC005332.1, ARSG, WIPI1, FAM20A, MAP2K6, LINC01497, ENSG00000227036, SSTR2, ENSG00000264860, COG1, VCF1, MTNAP1,
GPRC5C, AC064805.1, JPT1, SUMO2, MRPS7, GGA3, MIF4GD, MIF4GD-DT, SMIM5, GALK1, WBP2, TRIM65, AC087289.2, FBF1, RNU6-24P, PRCD, MFSD11, SRSF2, MIR636, MGAT5B, AC016168.1, LOC105371899, ENSG00000280122, SEC14L1, SEPTIN9,
AC111182.1, AC111170.1, ENSG00000279886, ENSG00000267737, CYTH1, C1QTNF1, RBFOX3, LOC124904072, EIF4A3, ENSG00000279259, AC087741.2, LOC124904076, AC127496.4, ENSG00000280351, BAIAP2, BAIAP2-DT, PVALEF, SLC38A10, LINC03048, ENSG00000289913, NPLOC4, TSPAN10, CCDC137, OXLD1, AC145207.2,
ENSG00000263585, AC145207.1, AC145207.7, DCXR, DCXR-DT, FASN, SLC16A3, CSNK1D, ENSG00000287737, CYBC1, AC132938.6, AC130371.2, MYL12B, MYL12-AS1, TGIF1, ENSG00000177337, ENSG00000262001, DLGAP1, ARHGAP28, ENSG00000266441, LRRC30, MTCL1, ANKRD12, NDUFV2-AS1, VAPA,
AP005271.1, MPPE1, AP001269.4, CEP76, PSMG2, PTPN2, ENSG00000279275, RNMT, MIMS1, ROCK1, RBBP8, AC090912.1, MIR4741, AC011731.1, ENSG00000264345, TRAPPC8, AC009831.1, INO80C, ENSG00000267140, ENSG00000289891, RMP24, ENSG00000278986, ATP5F1A, HAUS1, ARK2N,
DYM, MYO5B, ME2, ELAC1, ENSG00000267699, MBD2, LINC01929, TCF4, AC027584.1, LINC01416, AC009271.1, TXNL1, WDR7, FECH, NARS1, NEDD4L, AC105105.2, MALT1, MALT1-AS1, AC104365.3, LMAN1, PMAIP1, MC4R, AC005909.2, CCDC102B,
LOC100418959, RTTN, LOC105372180, CNDP2, ZNF407, ZNF407-AS1, ENSG00000264116, AC012101.1, ENSG00000266844, KCNG2, TXNL4A, ENSG00000282508, SHC2, TPGS1, ENSG00000266933, BSG, ENSG00000267751, POLRMT, PTBP1, ABCA7, ENSG00000279753, GPX4, PWWP3A, APC2, ENSG00000267317,
REEP6, PCSK4, MBD3, REXO1, CSNK1G2, AMH, JSRP1, OAZ1, ENSG00000273734, ZNF556, AC005944.1, GNA15-DT, NFIC, DAPK3, YJU2, ENSG00000280247, SHD, TMIGD2, ENSG00000280239, AC005594.1, ENSG00000290068, DUS3L, ENSG00000289543, PSPN, TRIP10,
GPR108, MIR6791, ZNF557, MBD3L3, ENSG00000269153, TIMM44, AC010336.8, ELAVL1, ENSG00000289255, CD320, ZNF414, OR7E18P, ZNF699, ZNF177, AC008759.3, ENSG00000196605, FBXL12, UBL5, PIN1, PIN1-DT, C3P1, ANGPTL6, AC011511.3, ICAM4, ENSG00000167807,
FDX2, RAVER1, AC114271.1, TYK2, KRI1, SLC44A2, SPC24, DOCK6, ENSG00000267174, SWSAP1, AC024575.1, EPOR, PRKCSH, ODAD3, ECSIT, ELOF1, ZNF491, AC008543.5, ZNF440, ZNF700, ENSG00000267179, ZNF433, ZNF433-AS1, ENSG00000257355, ZNF878,
ENSG00000214189, ENSG00000290812, ZNF20, ZNF44, ZNF443, ENSG00000268870, ZNF709, ENSG00000269755, MAN2B1, WDR83, TRIR, RNASEH2A, DNASE2, AC020934.2, FARSA, CALR, NFIX, AC011446.3, YJU2B, MRI1, C19orf53, AC008686.1, PODNL1, DCAF15, RFX1,
AC022098.4, LOC124904642, PTGER1, DNAJB1, TECR, MIR639, NDUFB7, AC004257.1, BRD4, AKAP8, AC005785.1, WIZ, AP1M1, AC020911.3, KLF2-DT, EPS15L1, SLC35E1, LOC105372295, ENSG00000279748, AC008764.7, USE1, NR2F6, ABHD8, MRPL34, RPL18A

Transcription factor: MYF5 (myogenic factor 5)
